Organism: Homo sapiens
Source: ChEA3 tissue library, osteoblast
Content: genes co-expressed with the factor in samples of this tissue

Co-expressed genes (300):
ACSM3, IRAK1BP1, PCCA, PARD3, AP3B2, ELF2, SFT2D2, USP33, ZC3H10, ZNF546, TRAPPC3L, SERPINA10, SPATA6L, SLC24A2, EIF4B, INPP5B, ZBTB3, ASPA, PHF3, INMT, DPYD, POU5F2, ARHGAP15, MDM4, ICE2,
TBC1D32, ZSWIM1, DNAH7, BAZ2B, CIAO2AP1, DELEC1, ZNRF2, ZNF8, ZNF250, HMGB1P23, TCP11L2, ADAM32, KAT7, CFAP69, STK3, CTC1, CYP46A1, ZNF808, SLC1A6, ZNF747, ICA1L, APOL6, CD6, NXNL2, EFCAB12,
PAPOLG, LRRTM2, RP11-386I23.1, ZBTB44, EYS, LHFPL5, ERVW-1, RP11-484L7.2, PPEF2, ZBP1, RP11-384L8.2, RP11-1023L17.1, ZNF280D, ELOA3P, FCRL5, ZNF490, CDKAL1, NUDT3, NOTCH2NLA, BICC1, GTF2IP7, EML6, DIP2C-AS1, ZNF141, TIGD1,
ZNF717, RP11-9J18.1, RP11-320P11.1, RP11-467I20.4, PLLP, TNRC6B, NRSN1, PRDM5, CREBRF, DIPK2B, LECT2, RP11-226E21.4, CCDC169, EYA1, DNM1P51, RP11-453N18.1, ZNF442, RP11-252A24.2, GOLGA2P5, CTD-2017C7.3, ZNF385C, FBXO15, RP11-1J11.1, MEGF11, CTNNB1,
FMO5, RP11-2J18.1, C19orf67, RP11-322D14.1, PATE4, NIP7P3, MRPS21P7, ZNF543, SOX4, ERVFRD-1, RP1-27C22.1, GPR137C, SLC22A25, KLHL24, ZNF426, CD38, ZNF451, H1-5, PLCG2, ALDH6A1, ODAD1, SHOC1, EPC1, RP11-176H8.1, H3C15,
H3C14, RP11-592P9.3, ZNF233, PATJ, VNN3P, ADGB, AC000367.1, ANKRD36BP2, H2AC17, B4GALNT2, SLC25A47P1, SAMD11P1, ZBTB20, ZNF660, H2AC14, KANSL1L, ADCY9, RIMBP3C, H1-4, CTB-159G17.4, IL7, HIPK3, STXBP4, ANKRD30BL, AC005086.3,
ZNF557, RP11-170N16.2, MAPK9, AP000769.1, CEP162, H4C3, SBF2, RP11-162A12.3, TRMT44, RPL21P23, EIF4E2P1, NDUFB9P1, MS4A6A, H2AC21, TRAPPC2P2, NFU1P2, IPO8P1, RPS3AP42, AP000857.2, MCM9, OR3D1P, RPS26P5, AC083875.2, H2BC13, RP11-277I20.2,
RP1-34B20.21, AGO3, CTD-2008O4.1, NRDE2, RP1-102G20.4, H2AC4, RLIMP1, SMG1P1, H2BC15, H3C10, HSBP1P1, PSAPL1, AC093084.1, AL358113.1, ZNF460, TRIM2, H4C4, MDM2, KIAA0825, TNPO1P1, ADH4, ZNF571, OMG, ELOBP4, H2BC3,
RORC, RP11-673D15.7, ANKRD20A19P, RP11-430H12.2, RP11-124L9.2, RAB37, H2BC10, RP4-777G9.1, ANKAR, ZNF844, RP11-182I10.2, H4C16, GALK2, TMEM14EP, H2BC6, ZNF429, AC069063.2, RP11-767L7.2, TRIM17, HLA-Z, PHB1P2, ZNF347, RP11-21M7.2, ZDHHC15, RP11-410C4.2,
MTRNR2L10, H2AC12, ABO, CHCHD4P5, RP11-157K17.5, FZD5, TBL1XR1, ZFX, CTD-2339M3.1, LGR6, RP11-749H20.3, H3C3, TEX35, CCL16, DIS3L, OFD1P17, DSE, STON2, H4C6, RP11-272L13.4, ZNF19, H4C5, SMAD2, KCNJ13, AC007327.6,
RP11-193I22.2, TOR1AIP2, SMG1P3, RP11-475E11.2, TAS2R30, H2AC19, ASB4, ZNF264, SMU1, KLHL11, RP11-393I2.2, RP11-646I6.3, HSD17B2, FAM133CP, AC004945.1, RP11-98J23.1, DDX18P5, RP11-1023L17.2, RP11-974F13.5, MKRN5P, RP11-144O23.22, MTRNR2L13, CAPS2, RSU1P3, RPS4XP5,
TAS2R9, ZNF415P1, CEP295NL, CLLU1, H2BC7, ANAPC10P1, FGF13, RP11-8L18.3, RP11-180I4.1, TMC2, TAS2R43, H2AC11, ZNF483, RP11-795J1.2, SLCO4C1, CTB-20D2.1, AC092881.1, C10orf53, ZNF124, RP11-613M10.8, RP11-81B10.2, RP11-475D10.5, H4C11, OR12D3, INSL6

Transcription factor: ZNF619 (zinc finger protein 619)
